Pkp1
Mus musculus, miEAA, miRTarBase mature

microRNAs (3):
mmu-miR-1948-3p, mmu-miR-329-3p, mmu-miR-362-3p
